# ARRDC1-AS1

Organism: Homo sapiens
Source: miEAA, miRTarBase mature

microRNAs (1):
hsa-let-7a-5p
